Disease: immunodeficiency, common variable, 15
Species: Homo sapiens
Database: GenCC gene-disease validity submissions
Identifier: MONDO:0958013

Genes (1):
- SEC61A1 (SEC61 translocon subunit alpha 1): strong (autosomal dominant, PanelApp Australia) PMID:27392076 PMID:28782633; supportive (autosomal dominant, Orphanet) PMID:28782633
